# Carphenazine

Organism: Homo sapiens
Source: DSigDB
Evidence: approved drug, PubChem bioassay activity

Targets (1):
- GMNN (geminin DNA replication inhibitor): Potency 33.4983 uM
